Organism: Mus musculus
Source: MSigDB 2026.2.Mm, GO biological process

Members (5):
Cer1 Dact2 Dand5 Dmrt1 Lefty1

Set: GOBP_REGULATION_OF_NODAL_SIGNALING_PATHWAY
regulation of nodal signaling pathway
Exact source: GO:1900107
